Disease: osteogenesis imperfecta type 9
Species: Caenorhabditis elegans
Database: Alliance of Genome Resources disease annotations
Description: An osteogenesis imperfecta that has material basis in mutation in the PPIB gene on chromosome 15q22.
Identifier: DOID:0110349
Synonyms: OI9; OI, Type IX; Osteogenesis Imperfecta, Sillence Type II-III, Without Abnormality of Type I Collagen; osteogenesis imperfecta type IX; PPIB-RELATED CONDITION
Parent terms: is a autosomal recessive disease; is a osteogenesis imperfecta
Evidence codes: IEA electronic annotation

Associated genes (2):
- cyn-5 (Peptidyl-prolyl cis-trans isomerase 5): implicated via orthology, IEA based on PPIB (Hsa), Ppib (Mmu)
- cyn-6 (Peptidyl-prolyl cis-trans isomerase 6): implicated via orthology, IEA based on PPIB (Hsa), Ppib (Mmu)
